# Interrupted aortic arch type B

Organism: Homo sapiens
Source: Human Phenotype Ontology gene annotations

Non-continuity of the aortic arch with an atretic point or absent segment between the left carotid and subclavian arteries.

Genes with this phenotype in their diseases (1):
- KDM6B (lysine demethylase 6B): neurodevelopmental disorder with coarse facies and mild distal skeletal abnormalities (OMIM:618505, 1/1)

Identifier: HP:0011613
Synonyms: Interrupted aortic arch, type b
Parent terms: is a Interrupted aortic arch
